Organism: Homo sapiens
Source: Probes & Drugs

Targets (6):
- ADRA1D (adrenoceptor alpha 1D): biochemical pActivity 5.31
- ADRA2B (adrenoceptor alpha 2B): biochemical pActivity 8.04
- ADRA1A (adrenoceptor alpha 1A): biochemical pActivity 5.31
- ADRA2A (adrenoceptor alpha 2A): biochemical pActivity 8.04
- ADRA2C (adrenoceptor alpha 2C): biochemical pActivity 8.04
- ADRA1B (adrenoceptor alpha 1B): biochemical pActivity 5.31

Compound: TIAMENIDINE
